# Angiostrongyliasis

Organism: Homo sapiens
Source: Enrichr library Rare Diseases AutoRIF ARCHS4 Predictions
Set type: genes associated with a disease
Resource: https://amp.pharm.mssm.edu/geneshot/

Genes (200):
ABCD1, ACAA1, ACSL1, ADORA2A, AMPD3, ANPEP, ANXA11, APOBR, APOC1, APOC4-APOC2, APOL3, AQP9, ARAP1, ARHGAP27, ARHGAP30, ARHGAP45, ARID5A, ARPC1B, ARRB2, ARSA, ASGR2, BCL3, C1QA, C1QC, C2,
C3AR1, C8A, CASP5, CCL15-CCL14, CCR5, CD274, CD4, CD53, CD68, CEBPB, CFB, CHMP4B, CPB2, CSK, CTDSP1, CTSA, CTSH, CTSS, CTSZ, CXCL16, CYBA, CYP27A1, CYTH1, CYTH4, DHX58,
EFHD2, EHD1, ELF4, ELL, EMILIN2, FBRS, FCER1G, FCGRT, FERMT3, FLVCR2, FMNL1, FURIN, GAK, GBP2, GK, GLYCTK, GMIP, GPR132, GPR84, GPSM3, GRAMD1A, GRINA, GRN, GSTK1, HCK,
HCLS1, HLA-A, HLA-B, HLA-DRB1, HLA-E, ICAM1, IFI30, IFI35, IFNGR2, IL10RA, IL1RN, IL4R, IL6R, IRF1, IRF5, ITGAX, ITIH1, ITIH4, KCNQ1, LAP3, LAPTM5, LCP1, LCP2, LGALS9, LILRB1,
LILRB2, LILRB3, LILRB4, LITAF, LSP1, LYN, MAN2B1, MAPKAPK2, MAT1A, MGAT1, MOB3C, MSC, MVP, MYO1G, MYO9B, NCF2, NFKB1, NFKB2, NFKBIE, NINJ1, NOD2, NPL, NR1H4, NR1I2, NUCB1,
OGFR, ORM2, OSCAR, OTC, PAH, PARP10, PARP12, PCK2, PIK3AP1, PIK3R5, PILRA, PIM3, PLAUR, PLEKHO1, PLEKHO2, PLG, PPM1M, PRKCD, PTPN6, RAPGEF1, RASSF5, RELB, RHOG, RNF19B, RPS6KA1,
SBNO2, SECTM1, SELENOP, SERPINA1, SERPINC1, SH3BP1, SHFL, SIGLEC1, SIGLEC9, SIRPA, SLAMF1, SLAMF7, SLC15A3, SLC22A1, SLC2A2, SLC43A2, SMAP2, SOCS1, SPI1, SQOR, SRC, STAT5A, STAT6, STK40, STX11,
STXBP2, TAP1, TCIRG1, THEMIS2, TICAM1, TLR2, TMBIM1, TMEM127, TNFAIP2, TNFAIP8, TNFRSF14, TNFRSF1B, TNIP1, TOM1, TRAF1, TRIM25, TSPAN33, TYMP, UNC93B1, VASP, VNN1, WAS, WIPF1, XXBAC-BPG116M5.17, ZC3H12A
